Organism: Drosophila melanogaster
Source: Alliance of Genome Resources curated wild-type expression

Genes expressed here (1):
- tll (tailless): (embryonic stage 11, in situ reporter) PMID:12835380

Structure: Pad1 neuroblast
Neuroblast 1 of the dorsal anterior protocerebrum.
Identifier: FBbt:00005842
Parent terms: is a dorsal anterior protocerebral neuroblast
